GO term: 5'-deoxynucleotidase activity
Species: Homo sapiens
Database: Gene Ontology annotations
Description: Catalysis of the reaction: a 2'-deoxyribonucleoside 5'-phosphate + H2O = a 2'-deoxyribonucleoside + phosphate.
Identifier: GO:0002953
Parent terms: is a 5'-nucleotidase activity
Aspect: molecular function
Evidence codes: EXP inferred from experiment; IBA biological aspect of ancestor; IDA direct assay; IEA electronic annotation; ISS sequence or structural similarity

Genes annotated directly (6):
- NT5C2 (5'-nucleotidase, cytosolic II): enables, IEA
- HDDC2 (HD domain containing 2): enables, IEA; ISS; IBA
- NT5M (5',3'-nucleotidase, mitochondrial): enables, IEA
- NT5E (5'-nucleotidase ecto): enables, IDA PMID:22997138; IDA (has input 2'-deoxyadenosine 5'-monophosphate(2-)) PMID:22997138; IDA (has input 2'-deoxyadenosine 5'-monophosphate(2-); has input 2'-deoxycytosine 5'-monophosphate(2-)) PMID:34403084; IEA
- NT5C (5', 3'-nucleotidase, cytosolic): enables, IEA
- NT5C1A (5'-nucleotidase, cytosolic IA): enables, EXP PMID:11133996; IEA
